Organism: Mus musculus
Source: miEAA, TransmiR Transcription factors precursor

microRNAs (40):
- mmu-mir-101c
- mmu-mir-103-2
- mmu-mir-12200
- mmu-mir-12201
- mmu-mir-122b
- mmu-mir-125b-1
- mmu-mir-129-1
- mmu-mir-140
- mmu-mir-182
- mmu-mir-183
- mmu-mir-1895
- mmu-mir-1907
- mmu-mir-23b
- mmu-mir-24-1
- mmu-mir-26a-2
- mmu-mir-26b
- mmu-mir-27b
- mmu-mir-3058
- mmu-mir-3067
- mmu-mir-3075
- mmu-mir-3471-1
- mmu-mir-3965
- mmu-mir-5098
- mmu-mir-5123
- mmu-mir-546
- mmu-mir-5618
- mmu-mir-6394
- mmu-mir-6405
- mmu-mir-681
- mmu-mir-6901
- mmu-mir-6906
- mmu-mir-691
- mmu-mir-6938
- mmu-mir-6956
- mmu-mir-7000
- mmu-mir-7013
- mmu-mir-7230
- mmu-mir-7656
- mmu-mir-7687
- mmu-mir-96

microRNA set: Six2
